Disease: progressive supranuclear palsy
Species: Xenopus tropicalis
Database: Alliance of Genome Resources disease annotations
Description: A movement disease that is characterized by serious and progressive problems with control of gait and balance, along with complex eye movement and thinking problems. It involves gradual deterioration and death of specific volumes of the brain.
Identifier: DOID:678
Synonyms: Familial Progressive Supranuclear Palsy; Progressive Supranuclear Ophthalmoplegia; progressive supranuclear palsies; PSP; Richardson's Syndrome; Richardson Syndrome
Parent terms: is a movement disease; is a ophthalmoplegia; is a basal ganglia disease; is a tauopathy
Evidence codes: IEA electronic annotation

Associated genes (6):
- map2k6 (mitogen-activated protein kinase kinase 6): implicated via orthology, IEA based on MAP2K6 (Hsa)
- mapt (microtubule associated protein tau): implicated via orthology, IEA based on MAPT (Hsa)
- ogg1 (8-oxoguanine DNA glycosylase): marker via orthology, IEA based on OGG1 (Hsa)
- sod1 (superoxide dismutase 1): marker via orthology, IEA based on SOD1 (Hsa)
- tardbp (TAR DNA binding protein): marker via orthology, IEA based on TARDBP (Hsa)
- XB22062350 (provisional ortholog of N-acetyltransferase 2): implicated via orthology, IEA based on NAT2 (Hsa)
